# regulation of neuron apoptotic process (GO:0043523)

Organism: Drosophila melanogaster
Source: FlyEnrichr library GO Biological Process GeneRIF
Set type: genes linked to the term through PubMed papers that mention both

Genes (16):
mir-1000, wg, Sod2, egr, Drep2, mTor, BEAF-32, Mcm10, Egfr, TrpA1, ebi, Lfg, Myc, Su(var)205, OSCP1, hpo
